# Podocyte Dysfunction in Glomerulonephritis

Organism: Homo sapiens
Source: Enrichr library Elsevier Pathway Collection
Set type: genes taking part in a curated pathway
Resource: http://www.transgene.ru/disease-pathways/

Genes (50):
ACTN4 ADIPOQ ADIPOR1 APAF1 APPL1 BAX BCL2 BCL2L1 CASP3 CASP9 CCN2 CD2AP CYCS HIF1A LAMB2 LMX1B MAP2K3 MAP2K7 MAP3K5 MAP3K7 MAPK14 MAPK8 MAPK9 NOX4 NPHS1
NPHS2 PAX2 PPARA PPARGC1A PXN RIPK1 SMAD2 SMAD3 SMAD4 SP1 STK11 TAB1 TGFB1 TGFBR1 TGFBR2 TJP1 TLN1 TNF TNFRSF1A TRADD TRAF2 VCL VDAC1 VEGFA WT1
